Organism: Homo sapiens
Source: Enrichr library Rummagene kinases
Set type: gene sets mined from supplementary tables of open-access papers
Resource: https://rummagene.com/

Genes (541):
TTBK1, ILK, RYK, FER, CERT1, LIMK1, BCKDK, BRAF, BUB1B, SIK2, INSRR, PRKCB, PRKCI, RPS6KC1, KIT, GRK5, FPGT-TNNI3K, FGFR2, CAMK1, IRAK2, CDK11B, C8orf44-SGK3, MAP3K7, MYLK4, PHKG1,
TSSK3, MAP2K7, PAK2, EPHB4, MOK, EPHA6, CDC7, TRIB1, TRIM33, WEE2, MARK4, CDK6, LATS2, LRRK1, GUCY2F, RIOK3, MKNK2, CDK16, SRPK2, TYRO3, MTOR, CASK, SRMS, PKMYT1, TIE1,
NPR2, PIM2, DCLK2, HIPK2, GRK1, SGK1, ACVR2A, CDC42BPA, EPHA4, PTK6, NEK9, MARK3, ABR, NLK, ROS1, TESK2, LTK, NME2P1, AAK1, RPS6KA3, RAF1, IRAK3, NME9, DAPK1, EIF2AK1,
RPS6KA2, TRIM28, AXL, CDC42BPG, MAST4, KSR1, PLK1, CHEK2, TRPM7, PTK2B, STK4, PDK1, TTN, MLKL, MAP3K1, CDK13, BCR, TGFBR1, CSNK1G1, ZAP70, ACVR1C, NEK8, PKN2, PTK2, FLT4,
NEK11, STK33, IGF1R, LRRK2, NTRK1, GAK, EPHA10, TXK, EPHA5, BMPR2, CDK14, SRPK1, AMHR2, INSR, NEK2, PSKH1, PRKY, CDKL2, TNK1, ALK, MAP2K4, PINK1, NEK3, TRPM6, FYN,
ROR1, ACVRL1, EPHA1, SRC, WNK3, PAK4, ERBB4, MAST3, TNNI3K, NEK7, IKBKB, PRAG1, ROCK1, STK16, BAZ1A, NEK4, CSNK2A1, TTBK2, SCYL1, CDK11A, FGR, TRIM24, PRKCA, ATM, DMPK,
GRK4, NEK1, CDK1, BAZ1B, STK10, OXSR1, DDR2, DAPK2, PKN1, FAM20C, TAOK2, STK40, DYRK1B, WNK1, BUB1B-PAK6, SPEG, BMPR1A, STK3, MOS, HIPK4, TRIB2, MAPK3, DYRK3, TRIO, EEF2K,
PDK2, CILK1, NME7, CDK10, GRK3, NME1-NME2, HASPIN, BMX, RPS6KL1, TSSK1B, ULK2, CDKL3, MAP3K8, MAP3K13, KALRN, MAP3K11, CLK2, MYLK3, TRIB3, EIF2AK4, DDR1, MAP3K3, MYO3A, LYN, FAM20B,
PRKAA1, WNK2, NRK, CAMKK1, PXK, PNCK, ACVR1B, MAPK11, FAM20A, CSNK1D, NUAK2, STRADA, PAK6, ERN2, STYK1, EPHB1, BMP2K, TTK, STK32A, MAP2K1, TPTEP2-CSNK1E, BMPR1B, CSNK2A2, TP53RK, CSNK1E,
WEE1, POMK, ULK3, PRKD1, MAPK15, CDK20, PKDCC, MAK, ATR, FRK, EIF2AK3, TRRAP, CDKL5, NPR1, MAP3K9, PRKCH, MATK, HIPK3, CLK4, BRSK2, STK32B, CSNK1G3, LMTK1, SMG1, PAK3,
TEX14, RPS6KA6, STK11, CHEK1, TLK1, NTRK2, MAST2, MAPK10, TESK1, FES, IRAK4, TSSK6, AURKA, RIPK3, STK38, CAMK1G, STK24, PRKDC, OBSCN, PAK5, STK35, TBCK, MUSK, PDIK1L, PRKAA2,
IKBKE, STK39, GSK3B, MST1R, NEK5, MAP3K15, CHUK, CDK5, STK25, CDK12, LMTK2, PIM3, PLK2, PLK3, CAMK4, RIOK1, CSF1R, STK32C, MAPKAPK5, TYK2, MAPK14, WHR1, TBK1, MAP4K3, BLK,
LIMK2, STK17B, LATS1, PRKD3, PRKACA, MARK1, ERN1, NIM1K, HCK, ABL1, CAMK2D, EPHA2, CDK9, NME2, MAP3K20, JAK1, KSR2, EPHA3, UHMK1, SIK1, KDR, YES1, SLK, ARAF, MAP3K19,
PIK3R4, NME6, SBK3, CDK15, NME4, EPHA8, MKNK1, PRKCQ, MAP3K5, STRADB, TNK2, CDK7, PBK, GRK2, RPS6KB2, CDKL4, BRD2, MAP3K14, CDKL1, SYK, CDK18, SGK2, DSTYK, ITK, PDPK1,
ALPK2, CLK3, CAMKK2, PDK4, PDK3, RPS6KA5, MAPK6, COQ8A, CDC42BPB, MAP3K21, MYLK2, PDPK2P, AKT2, CIT, ERBB2, RIPK1, IRAK1, DCLK3, PLK4, AKT1, AKT3, GASK1A, MAPK13, ANKK1, LMTK3,
RPS6KA1, PIM1, PAK1, CLK1, WNK4, AURKC, RET, RIPK2, TAF1, STK26, ULK1, PRKCE, RNASEL, NEK6, SNRK, ACVR1, SIK3, PTK7, MET, MARK2, ADCK5, PAN3, MAP4K1, CDK3, MAPK7,
MAPK9, BRSK1, COQ8B, MELK, MAP2K5, HIPK1, NRBP1, ALPK3, MAPKAPK3, ALPK1, GSK3A, PRP4K, ACVR2B, PRKG1, CDK2, FASTK, CDK8, NTRK3, GRK6, CAMK2B, PHKG2, NEK10, JAK2, ROR2, SRPK3,
GASK1B, ABL2, EPHB3, CSNK1A1, RPS6KB1, CSNK2A3, VRK3, MAP4K5, GUCY2C, ERBB3, SCYL3, RIPK4, SBK1, MAP2K2, MAPK1, NME5, PRKCG, MAP3K12, DYRK2, MYLK, CAMK2G, RIOK2, SBK2, ROCK2, BRDT,
CDK19, TEK, RPS6KA4, BTK, PKN3, TRIM66, CDK4, DYRK4, DCLK1, PRKACB, EGFR, VRK1, STKLD1, SCYL2, FLT3, ADCK2, GUCY2D, MYO3B, PEAK1, PDGFRA, TAOK1, TSSK1A, MAST1, CDK17, VRK2,
MAP3K2, CAMK1D, CAMK2A, JAK3, GTF2F1, MAP4K4, SGK3, MASTL, NME8, EIF2AK2, BRD4, LCK, TLK2, EPHB2, TAOK3, STK38L, FGFR1, CSNK1G2, MAP3K6, TEC, CSK, MAP2K3, FGFR3, PRKG2, DAPK3,
CAMKV, MAPK12, NUAK1, MAP3K4, MAPK4, PDGFRB, ULK4, FGFR4, TNIK, PASK, TAF1L, AURKB, EPHB6, ADCK1, PRKX, NME3, TSSK2, MAPKAPK2, BRD3, PRKCD, EPHA7, PRKD2, FJX1, TGFBR2, MAP3K10,
HUNK, NRBP2, TSSK4, MAPK8, STK31, BUB1, DYRK1A, BLVRA, MAP2K6, NME1, STK36, FLT1, PRKCZ, MINK1, MERTK, MAP4K2

Gene set: PMC9132324-pcbi.1010065.s012.xlsx-HP BRAF Mutants M2-Unnamed 7 BRAF
Study: PMC9132324
